# G-protein activated inward rectifier potassium channel activity

Organism: Danio rerio
Source: Gene Ontology annotations
Aspect: molecular function
Evidence codes: IEA electronic annotation

Enables the transmembrane transfer of a potassium ion by an inwardly-rectifying voltage-gated channel, where the inward rectification is due to a voltage-dependent block of the channel pore by a G protein. An inwardly rectifying current-voltage relation is one where at any given driving force the inward flow of K+ ions exceeds the outward flow for the opposite driving force.

Genes annotated directly: enables, IEA (7):
kcnj19a kcnj19b kcnj2b kcnj3a kcnj3b kcnj6 kcnj9

Identifier: GO:0015467
Synonyms: G protein activated inward rectifier potassium channel activity; G protein enhanced inward rectifier potassium channel activity; G-protein enhanced inward rectifier potassium channel activity; G-protein-activated inward rectifier potassium channel activity; G-protein-enhanced inward rectifier potassium channel activity
Parent terms: is a inward rectifier potassium channel activity
